Cell type: Lgr6+ cell, Lung
Species: Mus musculus
Database: CellMarker 2.0
Cell Ontology: CL:0008019
Papers: Anatomically and Functionally Distinct Lung Mesenchymal Populations Marked by Lgr5 and Lgr6. Cell 2017 (PMID 28886383)
Tissue: Lung
Condition: normal

Marker genes (5):
- Itgam (integrin alpha M): single-cell sequencing (PMID 28886383)
- Lgr6 (leucine-rich repeat-containing G protein-coupled receptor 6): single-cell sequencing (PMID 28886383)
- Ly76 (lymphocyte antigen 76): single-cell sequencing (PMID 28886383)
- Pecam1 (platelet/endothelial cell adhesion molecule 1): single-cell sequencing (PMID 28886383)
- Ptprc (protein tyrosine phosphatase receptor type C): single-cell sequencing (PMID 28886383)
